alternating esotropia
Homo sapiens, Rat Genome Database disease ontology annotations

Identifier: DOID:9888
Parent terms: is a esotropia
Evidence codes: IAGP association of genotype and phenotype

Genes annotated directly (5):
- MECP2 (methyl-CpG binding protein 2): IAGP from ClinVar PMID:19234536
- HECW2 (HECT, C2 and WW domain containing E3 ubiquitin protein ligase 2): IAGP from ClinVar PMID:25741868
- ATP1A2 (ATPase Na+/K+ transporting subunit alpha 2): IAGP from ClinVar PMID:25741868
- VWF (von Willebrand factor): IAGP from ClinVar PMID:16985174
- ADAR (adenosine deaminase RNA specific): IAGP from ClinVar PMID:25741868
